GO term: positive regulation of immune effector process
Species: Bos taurus
Database: Gene Ontology annotations
Description: Any process that activates or increases the frequency, rate, or extent of an immune effector process.
Identifier: GO:0002699
Synonyms: up regulation of immune effector process; up-regulation of immune effector process; upregulation of immune effector process
Parent terms: is a positive regulation of immune system process; is a regulation of immune effector process
Regulates: positively regulates immune effector process
Child terms with annotated genes: positive regulation of production of molecular mediator of immune response (63); positive regulation of leukocyte mediated immunity (78); positive regulation of mast cell activation involved in immune response (1); positive regulation of leukocyte degranulation (8); positive regulation of memory T cell differentiation (3); positive regulation of T-helper 1 cell differentiation (2); positive regulation of T-helper 2 cell differentiation (1); positive regulation of complement activation (3); positive regulation of respiratory burst involved in inflammatory response (1); positive regulation of plasma cell differentiation (2); positive regulation of MDA-5 signaling pathway (2); positive regulation of opsonization (3); positive regulation of T-helper 17 cell differentiation (4); positive regulation of T cell activation via T cell receptor contact with antigen bound to MHC molecule on antigen presenting cell (2)
Aspect: biological process
Evidence codes: IEA electronic annotation

Genes annotated directly (1):
- MALT1 (MALT1 paracaspase): involved in, IEA

Further genes annotated to more specific terms (125):
- A0A3Q1NAG4
- ANKRD17 (ankyrin repeat domain 17)
- ANXA1 (annexin A1)
- AP1G1 (adaptor related protein complex 1 subunit gamma 1)
- AZGP1 (alpha-2-glycoprotein 1, zinc-binding)
- BoLA (major histocompatibility complex, class I, A)
- BOLA-DMB (major histocompatibility complex, class II, DM beta)
- BOLA-DRA (major histocompatibility complex, class II, DR alpha)
- BRD2 (bromodomain containing 2)
- C3 (complement C3)
- CD177 (CD177 molecule)
- CD1A (CD1a molecule)
- CD1B5 (T-cell surface glycoprotein CD1b-1-like)
- CD1D (CD1D antigen, d polypeptide)
- CD1E (CD1e molecule)
- CD226 (CD226 molecule)
- CD244 (CD244 molecule)
- CD74 (CD74 molecule)
- CD81 (CD81 molecule)
- CLEC7A (C-type lectin domain containing 7A)
- CLNK (cytokine dependent hematopoietic cell linker)
- COLEC11 (collectin subfamily member 11)
- CYRIB (CYFIP related Rac1 interactor B)
- DDRGK1 (DDRGK domain containing 1)
- DDX21 (DExD-box helicase 21)
- DENND1B (DENN domain containing 1B)
- DHX36 (DEAH-box helicase 36)
- DHX58 (DExH-box helicase 58)
- E1BI37
- EP300 (E1A binding protein p300)
- EPHB2 (EPH receptor B2)
- F2RL1 (F2R like trypsin receptor 1)
- FADD (Fas associated via death domain)
- FBXO38 (F-box protein 38)
- FZD5 (frizzled class receptor 5)
- G3N2K2
- G3X693
- G3X7K3
- G3X886
- GALNT2 (polypeptide N-acetylgalactosaminyltransferase 2)
- HMCES (5-hydroxymethylcytosine binding, ES cell specific)
- IL12B (interleukin 12B)
- IL13 (interleukin 13)
- IL17A (interleukin 17A)
- IL18 (interleukin 18)
- IL18R1 (interleukin 18 receptor 1)
- IL1B (interleukin 1 beta)
- IL21 (interleukin 21)
- IL23A (interleukin 23 subunit alpha)
- IL4 (interleukin 4)
- IL5 (interleukin 5)
- IL6 (interleukin 6)
- INAVA (innate immunity activator)
- IRF5 (interferon regulatory factor 5)
- ITGAM (integrin subunit alpha M)
- KIT (KIT proto-oncogene, receptor tyrosine kinase)
- KLRC1 (killer cell lectin-like receptor subfamily C, member 1)
- KLRD1 (killer cell lectin-like receptor subfamily D, member 1)
- KLRK1 (killer cell lectin like receptor K1)
- KMT5B (lysine methyltransferase 5B)
- KMT5C (lysine methyltransferase 5C)
- LACC1 (laccase domain containing 1)
- LAMP1 (lysosomal associated membrane protein 1)
- LAPTM5 (lysosomal protein transmembrane 5)
- LBP (lipopolysaccharide binding protein)
- LOC100336795 (UL16-binding protein 3)
- LOC100848575 (killer cell lectin-like receptor subfamily E member 1)
- LOC101905403 (killer cell lectin-like receptor subfamily I member 1)
- LOC512672 (major histocompatibility complex, class I)
- LOC513869 (NKG2-A/NKG2-B type II integral membrane protein)
- LOC783508 (UL16-binding protein 27-like)
- MAD2L2 (mitotic arrest deficient 2 like 2)
- MBL2 (mannose binding lectin 2)
- MR1 (major histocompatibility complex, class I-related)
- MSH2 (mutS homolog 2)
- MYO18A (myosin XVIIIA)
- MZB1 (marginal zone B and B1 cell specific protein)
- NECTIN2 (nectin cell adhesion molecule 2)
- NFKBIZ (NFKB inhibitor zeta)
- NKG2C (NKG2C protein)
- NLRP3 (NLR family pyrin domain containing 3)
- NOD2 (nucleotide binding oligomerization domain containing 2)
- NR4A3 (nuclear receptor subfamily 4 group A member 3)
- P13752
- P13753
- PCK1 (phosphoenolpyruvate carboxykinase 1)
- PGC (progastricsin)
- PHB1 (prohibitin 1)
- PHB2 (prohibitin 2)
- PLA2G3 (phospholipase A2 group III)
- PLCG2 (phospholipase C gamma 2)
- PMS2 (PMS1 homolog 2, mismatch repair system component)
- PTPN22 (protein tyrosine phosphatase non-receptor type 22)
- PTPRC (protein tyrosine phosphatase receptor type C)
- RASGRP1 (RAS guanyl releasing protein 1)
- RASGRP4 (RAS guanyl releasing protein 4)
- RIF1 (replication timing regulatory factor 1)
- RSAD2 (radical S-adenosyl methionine domain containing 2)
- S100B (S100 calcium binding protein B)
- SASH3 (SAM and SH3 domain containing 3)
- SEMA7A (semaphorin 7A)
- SHLD1 (shieldin complex subunit 1)
- SIRT1 (sirtuin 1)
- SOCS5 (suppressor of cytokine signaling 5)
- SPHK2 (sphingosine kinase 2)
- STX7 (syntaxin 7)
- TBX21 (T-box transcription factor 21)
- TFRC (transferrin receptor)
- TGFB1 (transforming growth factor beta 1)
- TICAM1 (TIR domain containing adaptor molecule 1)
- TLR9 (toll like receptor 9)
- TNFSF13 (TNF superfamily member 13)
- TP53BP1 (tumor protein p53 binding protein 1)
- TRAF2 (TNF receptor associated factor 2)
- TRAF6 (TNF receptor associated factor 6)
- TRIM6 (tripartite motif containing 6)
- TYROBP (transmembrane immune signaling adaptor TYROBP)
- ULBP13 (UL16 binding protein 13)
- ULBP17 (UL16-binding protein 17)
- ULBP21 (UL16 binding protein 21)
- VAMP8 (vesicle associated membrane protein 8)
- WNT5A (Wnt family member 5A)
- XBP1 (X-box binding protein 1)
- ZBTB1 (zinc finger and BTB domain containing 1)
- ZP3 (zona pellucida glycoprotein 3)
